Organism: Rattus norvegicus
Source: Alliance of Genome Resources disease annotations
Evidence codes: IEA electronic annotation

Associated genes (3):
- Gle1l1 (GLE1 RNA export mediator like 1): implicated via orthology, IEA based on GLE1 (Hsa), GLE1 (Sce), gle1 (Dre)
- Gle1-ps1 (GLE1 RNA export mediator, pseudogene 1): implicated via orthology, IEA based on GLE1 (Hsa), GLE1 (Sce), gle1 (Dre)
- Gle1 (GLE1 RNA export mediator): implicated via orthology, IEA based on GLE1 (Hsa), GLE1 (Sce), gle1 (Dre)

Disease: lethal congenital contracture syndrome 1
A lethal congenital contracture syndrome that has material basis in homozygous or compound heterozygous mutation in the mRNA export mediator the GLE1 gene on chromosome 9q34.
Identifier: DOID:0060559
Synonyms: LCCS; LCCS1; lethal autosomal recessive syndrome of multiple congenital contractures; LETHAL CONGENITAL CONTRACTURAL SYNDROME FINNISH TYPE; multiple contracture syndrome, Finnish type
Parent terms: is a lethal congenital contracture syndrome
